# PMC6719800-NIHMS1538149-supplement-2.xlsx-N NHEK DIFF DOWN GENES-GeneName

Organism: Homo sapiens
Source: Enrichr library Rummagene signatures
Set type: gene sets mined from supplementary tables of open-access papers
Resource: https://rummagene.com/

Labelled down (1077):
ABHD2 ABL2 ACAT2 ACER3 ACLY ACSL4 ACSS2 ACTB ACTN1 ACTN4 ACTR1A ACTR2 ADAM19 ADAM8 ADAM9 ADAMTS1 ADAMTS4 ADAMTS6 ADAMTSL1 ADGRG6 AEBP1 AFAP1L2 AGO2 AIDA AJAP1
AKAP12 AKT3 ALDH1A3 ALYREF AMIGO2 AMOTL1 ANKRD13A ANKRD52 ANLN ANO1 ANO4 ANO6 ANPEP ANTXR2 ANXA2 ANXA2P2 ANXA6 AP1B1 AP2B1 APBB1 ARHGAP11A ARHGAP18 ARHGAP21 ARHGAP25 ARHGAP29
ARHGAP31 ARHGAP33 ARHGDIA ARHGDIB ARHGEF1 ARHGEF3 ARHGEF39 ARHGEF40 ARL4C ARSB ARSJ ASAP1 ASAP2 ASF1B ASPH ASPM ATAD2 ATAD5 ATP11C ATP13A2 AURKA AURKB AXL BARD1 BASP1
BCAR3 BIRC3 BIRC5 BLM BMAL2 BMP4 BNC1 BOP1 BPGM BRCA1 BRCA2 BRIP1 BUB1 BUB1B C1QTNF1 C2CD2 CAB39 CACYBP CALD1 CALM2 CAMK2N1 CAP1 CAPN2 CARD10 CARD11
CAV1 CAVIN1 CBX1 CCBE1 CCDC15 CCDC150 CCDC18 CCDC68 CCDC69 CCDC71L CCDC77 CCDC88A CCDC9B CCN1 CCN2 CCNA2 CCNB1 CCNB2 CCND1 CCND3 CCNE2 CCNF CCT5 CD274 CD276
CD44 CD59 CD86 CDA CDC20 CDC25A CDC25C CDC42EP2 CDC45 CDC7 CDCA2 CDCA3 CDCA4 CDCA5 CDCA7 CDCA7L CDCA8 CDH11 CDH2 CDK1 CDK14 CDK17 CDK2 CDK6 CDKN3
CEMIP2 CENPA CENPE CENPF CENPH CENPI CENPK CENPM CENPN CENPO CENPU CENPW CEP112 CEP128 CEP135 CEP152 CEP170 CEP55 CEP78 CFL1 CHAF1A CHAF1B CHD3 CHEK1 CHML
CHORDC1 CHRNB1 CHST11 CHST15 CHTF18 CIP2A CIT CITED4 CKAP2 CKAP2L CKS2 CLIC1 CLSPN CLSTN1 CMPK2 CMTM3 CNN3 CNTN1 CNTNAP1 COL11A1 COL12A1 COL22A1 COL4A1 COL4A2 COL5A2
COL5A3 COL8A1 COL9A2 COLGALT1 CORO1A CORO1C COTL1 CPAP CPNE2 CREB5 CRYZ CSE1L CSF1 CSF2 CSF3 CSMD2 CTNNAL1 CTPS1 CTSS CTSZ CXCL1 CXCL2 CXCL3 CXCL5 CXCL6
CYB5B CYP27B1 CYTH3 DAB2 DBF4 DCBLD2 DCLRE1B DCTN1 DCTPP1 DDAH1 DDIAS DDX39A DDX46 DDX60 DEK DENND2B DEPDC1 DEPDC1B DEPDC7 DHCR24 DHFR DHFR2 DHX29 DHX37 DHX9
DIAPH1 DIAPH3 DKK1 DLC1 DLGAP5 DLL1 DLX1 DNA2 DNAH5 DNAJA1 DNAJC9 DNMBP DNMT1 DOCK10 DOCK2 DOCK4 DOCK5 DOCK7 DPYD DPYSL2 DPYSL3 DRC11 DSCAM DSCC1 DSN1
DTL DTX3L DTYMK DUSP4 DUSP6 DUT DYNC1H1 E2F1 E2F8 EBP ECT2 EEIG2 EFEMP1 EFHD2 EFNB2 EHD1 EHD3 EHD4 EIF2AK2 EIF2AK4 ELK3 ELOVL6 EMB EME1 EMP1
EMP3 ENC1 ENG ENO1 EPB41L2 EPG5 EPN3 EPSTI1 ERCC1 ERCC2 ERCC6L ESCO2 ESPL1 ETS1 ETV1 ETV4 EVA1A EXO1 EXT1 F3 FADS2 FAM111A FANCA FANCB FANCC
FANCD2 FANCG FANCI FANCM FAR2 FASN FAT1 FAXC FBXL7 FBXO5 FDFT1 FDPS FEN1 FERMT1 FEZ1 FGD6 FGF1 FGF5 FGFBP1 FHOD1 FJX1 FKBP1A FKBP1C FKBP3 FLII
FLNA FMN1 FMNL3 FN1 FNDC4 FOSL1 FOXD1 FOXM1 FOXP1 FRMD4A FRMD5 FSCN1 FSD1 FST FSTL1 FUBP1 FURIN FUS FZD8 G0S2 GALNT14 GALNT2 GALNT6 GAS2L3 GAS6
GBP1 GBP2 GBP3 GDF11 GEN1 GINS1 GINS2 GINS3 GINS4 GIT2 GJB2 GJC1 GLA GLDC GLUL GMNN GNB4 GNG12 GNG2 GPR176 GPR68 GPRIN1 GRAMD2B GREB1L GRK5
GSDMC GTSE1 H2AZ1 H2AZ2 HAS2 HASPIN HAT1 HAUS8 HCFC1 HDAC1 HECW2 HEG1 HELLS HELZ2 HEPHL1 HERC6 HFE HIVEP3 HJURP HMCES HMGA2 HMGB1 HMGB3 HMGCS1 HMMR
HNRNPA2B1 HNRNPD HNRNPL HNRNPM HNRNPR HNRNPUL1 HOMER3 HRH1 HROB HS3ST2 HSH2D HSP90AA1 HSP90AA4P HSPA8 HSPH1 HYCC1 IDS IER3 IFI27 IFI27L1 IFI27L2 IFI35 IFI44 IFI44L IFIH1
IFIT1 IFIT1B IFIT3 IFITM1 IFITM3 IFNAR2 IFNK IGF2BP2 IKBIP IKZF2 IL1R2 IL24 IL27RA IL31RA IL4R IL6ST IL7R ILK INCENP INHBA INPP4B INSIG1 INSYN2B IQGAP3 IRF7
IRF9 IRS1 ISG15 ITGA2 ITGA4 ITGA5 ITGA6 ITGAV ITGB1 ITGB3BP ITGB4 ITGB5 ITGB6 ITM2A ITPKB ITPRID2 ITSN1 JAG1 JPT1 KATNAL1 KCNJ15 KCNQ5 KCNS3 KCTD12 KIAA0040
KIAA1549L KIF11 KIF14 KIF15 KIF18A KIF18B KIF20A KIF20B KIF22 KIF23 KIF24 KIF2C KIF3C KIF4A KIF4B KIFC1 KIFC3 KLF10 KLHL5 KNL1 KNSTRN KNTC1 KPNA2 KRT19 KRT33A
KRT7 KRT75 L1TD1 LAMA3 LAMB1 LAMC2 LARS2 LASP1 LBR LCK LCP1 LDHA LDLR LGALS1 LGALS3BP LGALS9 LGALS9B LGALS9C LIG1 LIMA1 LIPG LMNA LMNB1 LMNB2 LOXL2
LPCAT1 LPCAT2 LPIN1 LPXN LRRC20 LRRC59 LRRC8C LRRCC1 LSM3 LSS LTBP2 LUZP1 LY6E LY6K LZTS1 MACC1 MACF1 MAD2L1 MAGED1 MAMDC2 MAML2 MAMLD1 MAN1A1 MAP2K3 MAP4K4
MAP7D1 MARCKSL1 MASTL MB21D2 MCAM MCM10 MCM2 MCM3 MCM4 MCM5 MCM6 MCM7 MCM8 MDC1 MECOM MED15 MELK MEST MFAP5 MGLL MICA MICAL3 MICB MID1 MIS18A
MIS18BP1 MKI67 MLKL MMP19 MMP2 MMP9 MMS22L MND1 MOB3B MPDZ MRPL15 MRPL16 MSANTD3 MSN MSRB3 MT1X MT2A MTAP MTCL2 MTFR2 MTHFD1 MVD MVK MX1 MX2
MYADM MYBL1 MYBL2 MYCBP2 MYCBPAP MYH10 MYH15 MYH9 MYL6 MYO10 MYO1E NACAD NAGA NASP NAV1 NAV3 NCAPD2 NCAPD3 NCAPG NCAPG2 NCAPH NCEH1 NDC80 NDRG3 NEDD1
NEDD4L NEGR1 NEIL3 NEK2 NET1 NETO1 NEXN NF2 NFE2L3 NFKB2 NIPAL3 NLN NME7 NOL6 NOS1 NRG1 NRGN NRK NSD2 NT5DC2 NT5E NTAN1 NTM NTSR1 NUAK1
NUDCD1 NUDT1 NUDT15 NUF2 NUP107 NUP153 NUP205 NUP85 NUP93 NUSAP1 OAS1 OAS2 OAS3 OAT ODF2 OIP5 OLFML3 ORC1 ORC6 PACS1 PADI3 PAG1 PALLD PANX1 PAPSS2
PAQR4 PARP1 PARP12 PARP14 PARP4 PARP9 PARPBP PBK PBX3 PCDH7 PCLAF PCNA PCSK9 PCYT1B PDCD1LG2 PDE1C PDLIM2 PDLIM5 PDPN PDZD2 PFKFB3 PFKFB4 PFKP PGM2L1 PHC2
PHF19 PHLDB1 PIF1 PIK3CD PIK3R4 PIMREG PKIA PKM PKMYT1 PLA2G4A PLA2G7 PLAT PLAU PLAUR PLCB4 PLEC PLEK2 PLEKHO1 PLIN3 PLK1 PLK4 PLS1 PLS3 PLXNA1 PMEPA1
PML PNPLA3 POC1A POLA1 POLA2 POLD1 POLE POLE2 POLQ POP1 PPP1R18 PPP2R5D PRC1 PRDM8 PRICKLE1 PRICKLE2 PRIM1 PRIM2 PRKCQ PRKD3 PRKDC PRPS1 PRR11 PRR5L PRUNE2
PSD4 PSMB9 PSMC3 PSMC3IP PSMD1 PSMD2 PSME4 PSRC1 PTBP1 PTHLH PTPN1 PTPRK PTTG1 PTTG2 PTTG3P PXDN PYGL QPRT RAB15 RAB3B RACGAP1 RAD18 RAD51 RAD51AP1 RAD54L
RAI14 RALY RANBP1 RASAL2 RBL1 RBM14 RBM14-RBM4 RBM19 RBMS2 RBMS3 RECQL RECQL4 RELB RFC2 RFC3 RFC4 RFC5 RFLNB RFTN1 RFWD3 RFX5 RGMB RIGI RMI2 RNASEH2A
RRM1 RRM2 RUMY1 RUMY2 RUMY3 RUMY4 S100A10 S100A2 S1PR1 S1PR3 SACK1A SACK1D SACS SAMD3 SAMD4A SAMD9L SAMHD1 SASS6 SCARA3 SCG5 SCLT1 SEMA3C SEMA3D SEMA4F SEMA5A
SEMA7A SERPINE1 SERPINH1 SERTAD4 SETBP1 SF3B4 SFMBT1 SFPQ SFXN3 SGO1 SGO2 SH2B3 SH2D2A SH2D5 SH3RF2 SHCBP1 SHMT1 SHROOM3 SKA1 SKA2 SKA3 SLC16A2 SLC16A9 SLC1A3 SLC25A24
SLC29A1 SLC2A6 SLC37A1 SLC39A10 SLC43A3 SLC4A4 SLC8A1 SLF1 SLFN11 SLFN12 SLFN12L SLFN13 SLIT2 SLITRK6 SMAD3 SMARCA1 SMC1A SMC2 SMC4 SMS SMTN SMURF2 SNAI2 SNRNP25 SNRPB
SNX10 SNX29 SNX29P2 SNX7 SNX9 SOAT1 SOX4 SOX9 SP100 SP110 SPAG5 SPARC SPC24 SPC25 SPDL1 SPHK1 SPRY4 SQOR SRI SRPX SRRT SSH1 SSH2 ST14 ST3GAL5
ST8SIA2 STARD13 STAT1 STEAP1 STEAP1B STIL STK10 STK32B STMN1 STON2 SUN2 SUV39H1 SUV39H2 SV2A SYDE1 SYNJ2 SYNPO TACC3 TAGLN2 TAGLN3 TAP2 TAPBP TBC1D1 TBX3 TCEAL7
TCF19 TCOF1 TDRD7 TEAD1 TEAD2 TEDC2 TENM2 TEX2 TFDP1 TFDP3 TFPI2 TGFA TGFBI TGFBR2 TGM2 THBS1 THOP1 THY1 TICRR TIMELESS TINAGL1 TIPARP TIPE1 TJP2 TK1
TLL1 TLN1 TMEM109 TMEM132A TMEM14A TMEM154 TMEM200A TMEM40 TMEM97 TMEM98 TMPO TNF TNFAIP3 TNIP1 TNS1 TNS4 TOMM34 TOMM40L TONSL TOP2A TOP2B TOPBP1 TPGS2 TPM1 TPM2
TPM3 TPM4 TPST1 TPX2 TRAIP TRIB2 TRIM14 TRIM21 TRIML2 TRIO TRIP13 TRO TROAP TSPAN5 TTC7A TTK TTLL11 TUBA1A TUBA1B TUBA1C TUBA4A TUBB TUBB4B TUBB6 TUBG1
TWF2 TXNIP TXNRD1 TYMS UAP1 UBA6 UBASH3B UBE2C UBE2T UBR7 UHRF1 UHRF2 UNG USP18 USP41P UTP20 VAV2 VCAN VCL VEGFC VIM VOPP1 VRK1 WDHD1 WDR4
WDR62 WDR76 WIPF1 WNT5A WNT5B WNT7A WNT7B WRAP53 WWC1 WWTR1 XAF1 XDH XRCC2 XRCC3 XYLT1 YWHAB YWHAH ZC3H7B ZGRF1 ZHX3 ZNF318 ZNF365 ZNF367 ZNF618 ZNF704
ZWILCH ZWINT

Study: PMC6719800
